mitochondrial DNA catabolic process
Mus musculus, Gene Ontology annotations

The chemical reactions and pathways resulting in the breakdown of mitochondrial DNA.

Identifier: GO:0032043
Synonyms: mitochondrial DNA breakdown; mitochondrial DNA catabolism; mitochondrial DNA degradation; mtDNA breakdown; mtDNA catabolic process; mtDNA catabolism
Parent terms: is a DNA catabolic process; is a mitochondrial DNA metabolic process
Aspect: biological process
Evidence codes: IEA electronic annotation; ISO sequence orthology; ISS sequence or structural similarity

Genes annotated directly (1):
- Endog (endonuclease G): involved in, ISS; IEA; ISO
